# negative regulation of translational frameshifting

Organism: Candida albicans SC5314
Source: Gene Ontology annotations
Aspect: biological process
Evidence codes: IBA biological aspect of ancestor

Any process that stops, prevents or reduces the frequency, rate or extent of translational frameshifting.

Genes annotated directly (1):
- ASC1 (40S ribosomal protein RACK1): involved in, IBA

Identifier: GO:2001125
Parent terms: is a negative regulation of translational elongation; is a regulation of translational frameshifting
Regulates: negatively regulates translational frameshifting
